Organism: Homo sapiens
Source: Human Phenotype Ontology gene annotations

Genes with this phenotype in their diseases (124):
- CYP27A1 (cytochrome P450 family 27 subfamily A member 1): Cerebrotendinous xanthomatosis (ORPHA:909, frequent)
- BACH2 (BACH transcriptional regulator 2): immunodeficiency 60 (OMIM:618394, 3/3)
- CASP8 (caspase 8): autoimmune lymphoproliferative syndrome type 2B (OMIM:607271, 1/2)
- SLC19A1 (solute carrier family 19 member 1): immunodeficiency 114 (OMIM:620603, 2/2)
- IPO8 (importin 8): VISS syndrome (OMIM:619472, 1/9)
- ETHE1 (ETHE1 persulfide dioxygenase): ethylmalonic encephalopathy (OMIM:602473, 6/8)
- ANTXR2 (ANTXR cell adhesion molecule 2): Infantile systemic hyalinosis (ORPHA:2176, very frequent)
- PKP1 (plakophilin 1): Ectodermal dysplasia-skin fragility syndrome (ORPHA:158668, occasional)
- OTULIN (OTU deubiquitinase with linear linkage specificity): autoinflammation, panniculitis, and dermatosis syndrome, autosomal recessive (OMIM:617099, 1/3)
- PHOX2B (paired like homeobox 2B): Neuroblastoma (ORPHA:635, frequent)
- WAS (WASP actin nucleation promoting factor): Wiskott-Aldrich syndrome (OMIM:301000, 13/154); Wiskott-Aldrich syndrome (ORPHA:906, very frequent)
- IGHM (immunoglobulin heavy constant mu): autosomal recessive agammaglobulinemia 1 (OMIM:601495, 4/19)
- TOM1 (target of myb1 membrane trafficking protein): immunodeficiency 85 and autoimmunity (OMIM:619510, 2/2)
- VPS45 (vacuolar protein sorting 45 homolog): congenital neutropenia-myelofibrosis-nephromegaly syndrome (OMIM:615285, 7/7)
- COG4 (component of oligomeric golgi complex 4): COG4-congenital disorder of glycosylation (OMIM:613489, occasional)
- IL21R (interleukin 21 receptor): cryptosporidiosis-chronic cholangitis-liver disease syndrome (OMIM:615207, 2/4)
- DCLRE1C (DNA cross-link repair 1C): Omenn syndrome (ORPHA:39041, very frequent); severe combined immunodeficiency due to DCLRE1C deficiency (OMIM:602450, 1/1)
- ALK (ALK receptor tyrosine kinase): Neuroblastoma (ORPHA:635, frequent)
- USP7 (ubiquitin specific peptidase 7): Hao-Fountain syndrome due to 16p13.2 microdeletion (ORPHA:500055, occasional)
- ERCC2 (ERCC excision repair 2, TFIIH core complex helicase subunit): trichothiodystrophy 1, photosensitive (OMIM:601675)
- RNF113A (ring finger protein 113A): trichothiodystrophy 5, nonphotosensitive (OMIM:300953)
- IRF2BP2 (interferon regulatory factor 2 binding protein 2): immunodeficiency, common variable, 14 (OMIM:617765, 1/3)
- EPCAM (epithelial cell adhesion molecule): Congenital tufting enteropathy (ORPHA:92050, very frequent)
- IRF4 (interferon regulatory factor 4): immunodeficiency 131 (OMIM:621097, 5/9)
- FCHO1 (FCH and mu domain containing endocytic adaptor 1): immunodeficiency 76 (OMIM:619164, 2/5)
- SLC35C1 (solute carrier family 35 member C1): Leukocyte adhesion deficiency type II (ORPHA:99843, occasional)
- PSMB10 (proteasome 20S subunit beta 10): Omenn syndrome (ORPHA:39041, very frequent)
- PIK3CD (phosphatidylinositol-4,5-bisphosphate 3-kinase catalytic subunit delta): immunodeficiency 14b, autosomal recessive (OMIM:619281, 1/1)
- SLC10A2 (solute carrier family 10 member 2): bile acid malabsorption, primary, 1 (OMIM:613291, 1/1)
- RAG1 (recombination activating 1): Omenn syndrome (ORPHA:39041, very frequent)
- TKFC (triokinase and FMN cyclase): triokinase and FMN cyclase deficiency syndrome (OMIM:618805)
- ADA (adenosine deaminase): Omenn syndrome (ORPHA:39041, very frequent); severe combined immunodeficiency, autosomal recessive, T cell-negative, B cell-negative, NK cell-negative, due to adenosine deaminase deficiency (OMIM:102700, 2/2)
- PIK3R1 (phosphoinositide-3-kinase regulatory subunit 1): immunodeficiency 36 with lymphoproliferation (OMIM:616005, very rare)
- IGKC (immunoglobulin kappa constant): IMMUNOGLOBULIN KAPPA LIGHT CHAIN DEFICIENCY (OMIM:614102, 1/1)
- IDUA (alpha-L-iduronidase): Hurler syndrome (ORPHA:93473, frequent)
- FOXP3 (forkhead box P3): immune dysregulation-polyendocrinopathy-enteropathy-X-linked syndrome (OMIM:304790, 28/28)
- FLT3LG (fms related receptor tyrosine kinase 3 ligand): immunodeficiency 125 (OMIM:620926, 3/3)
- CR2 (complement C3d receptor 2): immunodeficiency, common variable, 7 (OMIM:614699, 1/1)
- SLC5A1 (solute carrier family 5 member 1): glucose-galactose malabsorption (OMIM:606824, 2/2)
- SAMD9 (sterile alpha motif domain containing 9): MIRAGE syndrome (OMIM:617053, 9/9)
- CCDC47 (coiled-coil domain containing 47): trichohepatoneurodevelopmental syndrome (OMIM:618268, 1/4)
- VIPAS39 (VPS33B interacting protein, apical-basolateral polarity regulator, spe-39 homolog): Arthrogryposis-renal dysfunction-cholestasis syndrome (ORPHA:2697, frequent)
- COG6 (component of oligomeric golgi complex 6): COG6-congenital disorder of glycosylation (OMIM:614576, 3/5)
- TERT (telomerase reverse transcriptase): dyskeratosis congenita, autosomal dominant 2 (OMIM:613989)
- MAP3K14 (mitogen-activated protein kinase kinase kinase 14): immunodeficiency 112 (OMIM:620449, 1/2)
- CARD11 (caspase recruitment domain family member 11): immunodeficiency 11b with atopic dermatitis (OMIM:617638, 1/8)
- DOCK2 (dedicator of cytokinesis 2): DOCK2 deficiency (OMIM:616433, 1/5)
- MAN2B2 (mannosidase alpha class 2B member 2): Congenital disorder of glycosylation, type 1EE (OMIM:621140, 1/1)
- HEATR3 (HEAT repeat containing 3): Diamond-Blackfan anemia 21 (OMIM:620072, 1/6)
- ATP7A (ATPase copper transporting alpha): occipital horn syndrome (OMIM:304150, 3/4)
- LIN28B (lin-28 RNA binding posttranscriptional regulator B): Neuroblastoma (ORPHA:635, frequent)
- CARD8 (caspase recruitment domain family member 8): inflammatory bowel disease 30 (OMIM:619079, 3/3)
- TCF3 (transcription factor 3): agammaglobulinemia 8b, autosomal recessive (OMIM:619824, 1/1)
- WDR83OS (WD repeat domain 83 opposite strand): neurodevelopmental disorder with variable familial hypercholanemia (OMIM:621016, 2/9)
- SREBF1 (sterol regulatory element binding transcription factor 1): hereditary mucoepithelial dysplasia (OMIM:158310, occasional)
- BTK (Bruton tyrosine kinase): Bruton-type agammaglobulinemia (OMIM:300755, 8/22); X-linked agammaglobulinemia (ORPHA:47, very frequent)
- IL7R (interleukin 7 receptor): Omenn syndrome (ORPHA:39041, very frequent); T-B+NK+ severe combined immunodeficiency due to IL-7Ralpha deficiency (ORPHA:169154, occasional)
- SLC51A (solute carrier family 51 member A): cholestasis, progressive familial intrahepatic, 6 (OMIM:619484, 1/1)
- LRBA (LPS responsive beige-like anchor protein): combined immunodeficiency due to LRBA deficiency (OMIM:614700, 7/11)
- ASAH1 (N-acylsphingosine amidohydrolase 1): Farber disease (ORPHA:333, very rare)
- KMT5B (lysine methyltransferase 5B): intellectual developmental disorder, autosomal dominant 51 (OMIM:617788, 1/7)
- MADD (MAP kinase activating death domain): deeah syndrome (OMIM:619004, 10/14); neurodevelopmental disorder with dysmorphic facies, impaired speech, and hypotonia (OMIM:619005, 1/7)
- AGR2 (anterior gradient 2, protein disulphide isomerase family member): respiratory infections, recurrent, and failure to thrive with or without diarrhea (OMIM:620233, 5/13)
- PTCRA (pre T cell antigen receptor alpha): immunodeficiency 126, susceptibility to (OMIM:620931, 1/1)
- GINS3 (GINS complex subunit 3): Meier-Gorlin syndrome 9 (OMIM:621512, 1/6)
- MGME1 (mitochondrial genome maintenance exonuclease 1): mitochondrial DNA depletion syndrome 11 (OMIM:615084, 2/6)
- HACE1 (HECT domain and ankyrin repeat containing E3 ubiquitin protein ligase 1): Neuroblastoma (ORPHA:635, frequent)
- VPS33B (VPS33B late endosome and lysosome associated): Arthrogryposis-renal dysfunction-cholestasis syndrome (ORPHA:2697, frequent)
- IKBKB (inhibitor of nuclear factor kappa B kinase subunit beta): severe combined immunodeficiency due to IKK2 deficiency (OMIM:615592)
- SLC39A4 (solute carrier family 39 member 4): Acrodermatitis enteropathica (ORPHA:37, very frequent)
- CHASERR (CHD2 adjacent suppressive regulatory RNA): neurodevelopmental disorder with dysmorphic facies, absent speech and ambulation, and brain abnormalities (OMIM:621012, 1/1)
- SLC51B (SLC51 subunit beta): bile acid malabsorption, primary, 2 (OMIM:619481, 2/2)
- ATP5F1A (ATP synthase F1 subunit alpha): mitochondrial complex V (ATP synthase) deficiency, nuclear type 4A (OMIM:620358, 2/3)
- STAT5B (signal transducer and activator of transcription 5B): Laron syndrome with immunodeficiency (ORPHA:220465, occasional)
- NFKBIA (NFKB inhibitor alpha): ectodermal dysplasia and immunodeficiency 2 (OMIM:612132, 1/1); Hypohidrotic ectodermal dysplasia with immunodeficiency (ORPHA:98813, frequent)
- REL (REL proto-oncogene, NF-kB subunit): immunodeficiency 92 (OMIM:619652, 1/1)
- IL2RG (interleukin 2 receptor subunit gamma): T-B+ severe combined immunodeficiency due to gamma chain deficiency (OMIM:300400); Omenn syndrome (ORPHA:39041, very frequent)
- ATP6AP1 (ATPase H+ transporting accessory protein 1): immunodeficiency 47 (OMIM:300972, 1/1)
- RBCK1 (RANBP2-type and C3HC4-type zinc finger containing 1): polyglucosan body myopathy 1 with or without immunodeficiency (OMIM:615895, 2/3)
- TRAF3 (TNF receptor associated factor 3): immunodeficiency 132B (OMIM:621096, 1/1)
- GUCY2C (guanylate cyclase 2C): intestinal obstruction in the newborn due to guanylate cyclase 2C deficiency (OMIM:614665, 2/15); congenital diarrhea 6 (OMIM:614616, 32/32)
- NUDCD3 (NudC domain containing 3): Omenn syndrome (ORPHA:39041, very frequent)
- CD3D (CD3 delta subunit of T-cell receptor complex): immunodeficiency 19 (OMIM:615617, 1/3)
- PPP2R5D (protein phosphatase 2 regulatory subunit B'delta): Houge-Janssens syndrome 1 (OMIM:616355, 1/4); Houge-Janssens syndrome type 1 (ORPHA:457279, very rare)
- PGM1 (phosphoglucomutase 1): PGM1-congenital disorder of glycosylation (OMIM:614921, 2/11)
- SON (SON DNA and RNA binding protein): ZTTK syndrome (OMIM:617140, 2/7); ZTTK syndrome (ORPHA:500150, occasional)
- IKZF2 (IKAROS family zinc finger 2): immunodysregulation with variable immunodeficiency and autoimmunity (OMIM:621233, 1/1)
- CARMIL2 (capping protein regulator and myosin 1 linker 2): severe combined immunodeficiency due to CARMIL2 deficiency (OMIM:618131, 4/15)
- DNASE2 (deoxyribonuclease 2, lysosomal): autoinflammatory-pancytopenia syndrome due to DNASE2 deficiency (OMIM:619858, 1/1)
- IL6ST (interleukin 6 cytokine family signal transducer): hyper-IgE recurrent infection syndrome 4, autosomal recessive (OMIM:618523, 1/1)
- IKBKG (inhibitor of nuclear factor kappa B kinase regulatory subunit gamma): Hypohidrotic ectodermal dysplasia with immunodeficiency (ORPHA:98813, frequent)
- MTTP (microsomal triglyceride transfer protein): Abetalipoproteinemia (ORPHA:14, frequent)
- FOXN1 (forkhead box N1): Nezelof syndrome (OMIM:242700)
- NBN (nibrin): Nijmegen breakage syndrome (ORPHA:647, very frequent)
- SAA1 (serum amyloid A1): AA amyloidosis (ORPHA:85445, frequent)
- CD3G (CD3 gamma subunit of T-cell receptor complex): combined immunodeficiency due to CD3gamma deficiency (OMIM:615607, 2/2)
- LMO1 (LIM domain only 1): Neuroblastoma (ORPHA:635, frequent)
- ALG1 (ALG1 chitobiosyldiphosphodolichol beta-mannosyltransferase): ALG1-CDG (ORPHA:79327, frequent)
- ORAI1 (ORAI calcium release-activated calcium modulator 1): combined immunodeficiency due to ORAI1 deficiency (OMIM:612782, 3/6)
- CHD7 (chromodomain helicase DNA binding protein 7): Omenn syndrome (ORPHA:39041, very frequent)
- B2M (beta-2-microglobulin): (OMIM:620659, 3/3)
- ITGB2 (integrin subunit beta 2): leukocyte adhesion deficiency 1 (OMIM:116920, 1/1)
- ITCH (itchy E3 ubiquitin protein ligase): syndromic multisystem autoimmune disease due to ITCH deficiency (OMIM:613385, 3/11)
- TNFRSF1A (TNF receptor superfamily member 1A): TNF receptor 1-associated periodic fever syndrome (OMIM:142680, 28/158)
- HEXB (hexosaminidase subunit beta): Sandhoff disease (OMIM:268800)
- JAK3 (Janus kinase 3): T-B+ severe combined immunodeficiency due to JAK3 deficiency (OMIM:600802, 1/1); T-B+NK- severe combined immunodeficiency due to JAK3 deficiency (ORPHA:35078, frequent)
- ADNP (activity dependent neuroprotector homeobox): ADNP-related multiple congenital anomalies - intellectual disability - autism spectrum disorder (OMIM:615873, 1/10)
- STX3 (syntaxin 3): retinal dystrophy and microvillus inclusion disease (OMIM:619446, 10/10)
- MVK (mevalonate kinase): hyperimmunoglobulinemia D with periodic fever (OMIM:260920, 44/60)
- NDC1 (NDC1 transmembrane nucleoporin): neurodevelopmental disorder with achalasia, polyneuropathy, and alacrima (OMIM:621328, 1/1)
- CLMP (CXADR like cell adhesion molecule): congenital short bowel syndrome, autosomal recessive (OMIM:615237, 3/3)
- HYOU1 (hypoxia up-regulated 1): granulocytopenia with immunoglobulin abnormality (OMIM:233600, 1/1)
- ATM (ATM serine/threonine kinase): ataxia telangiectasia (OMIM:208900, 1/2)
- RMRP (RNA component of mitochondrial RNA processing endoribonuclease): Omenn syndrome (ORPHA:39041, very frequent)
- SPINK5 (serine peptidase inhibitor Kazal type 5): Netherton syndrome (OMIM:256500, 7/21); Netherton syndrome (ORPHA:634, occasional)
- ZAP70 (zeta chain of T cell receptor associated protein kinase 70): combined immunodeficiency due to ZAP70 deficiency (OMIM:269840, 1/1); Combined immunodeficiency due to ZAP70 deficiency (ORPHA:911, frequent)
- RFXANK (regulatory factor X associated ankyrin containing protein): MHC class II deficiency 2 (OMIM:620815, 13/17)
- IL2RA (interleukin 2 receptor subunit alpha): immunodeficiency due to CD25 deficiency (OMIM:606367, 1/1)
- POLA1 (DNA polymerase alpha 1, catalytic subunit): X-linked reticulate pigmentary disorder (OMIM:301220, 9/14)
- MYCN (MYCN proto-oncogene, bHLH transcription factor): Neuroblastoma (ORPHA:635, frequent)
- SKIC2 (SKI2 subunit of superkiller complex): trichohepatoenteric syndrome 2 (OMIM:614602, 1/1)
- RYR3 (ryanodine receptor 3): congenital myopathy 20 (OMIM:620310, 1/2)
- RAG2 (recombination activating 2): Omenn syndrome (ORPHA:39041, very frequent)
- TFRC (transferrin receptor): TFRC-related combined immunodeficiency (OMIM:616740, 10/14)

Phenotype: Chronic diarrhea
The presence of chronic diarrhea, which is usually taken to mean diarrhea that has persisted for over 4 weeks.
Identifier: HP:0002028
Synonyms: Chronic diarrhoea
Parent terms: is a Diarrhea
